Organism: Rattus norvegicus
Source: Rat Genome Database, Mammalian Phenotype annotations

Genes whose perturbation gives this phenotype (1):
- Dnmt1 (DNA methyltransferase 1): PMID:32051532

Phenotype: abnormal DNA methylation
any anomaly in the covalent transfer of a methyl group to either N-6 of adenine or C-5 or N-4 of cytosine of DNA
Identifier: MP:0008877
Parent terms: is a abnormal epigenetic regulation of gene expression
